Organism: Homo sapiens
Source: HGNC gene groups

Members (2):
- CTNNB1 (catenin beta 1)
- JUP (junction plakoglobin)

Gene group: Beta catenins (CTNNB)
Identifier: HGNC group 1542
Parent terms: subgroup of Catenins
